GO term: succinate-semialdehyde dehydrogenase [NAD(P)+] activity
Species: Aspergillus nidulans FGSC A4
Database: Gene Ontology annotations
Description: Catalysis of the reaction: succinate semialdehyde + NAD(P)+ + H2O = succinate + NAD(P)H + H+.
Identifier: GO:0009013
Parent terms: is a oxidoreductase activity, acting on the aldehyde or oxo group of donors, NAD or NADP as acceptor
Child terms with annotated genes: succinate-semialdehyde dehydrogenase (NAD+) activity (7); succinate-semialdehyde dehydrogenase (NADP+) activity (1)
Aspect: molecular function
Evidence codes: IEA electronic annotation

Genes annotated directly (3):
- ANIA_03829 (NAD-dependent succinate-semialdehyde dehydrogenase): enables, IEA
- ANIA_07315 (NAD-dependent succinate-semialdehyde dehydrogenase): enables, IEA
- ANIA_10011 (NAD-dependent succinate-semialdehyde dehydrogenase): enables, IEA

Further genes annotated to more specific terms (4):
- ANIA_01585 (NAD-dependent succinate-semialdehyde dehydrogenase)
- ANIA_04050 (aldehyde dehydrogenase)
- ANIA_01541 (aldehyde dehydrogenase)
- ANIA_04820 (NAD-dependent succinate-semialdehyde dehydrogenase)
